microRNA set: Trafficking and processing of endosomal TLR
Species: Homo sapiens
Database: miEAA, miRPathDB Reactome mature

microRNAs (1):
- hsa-miR-758-3p
